Microglial cell, Cortex
Mus musculus, CellMarker 2.0

Cell Ontology: CL:0000129
Papers: Molecularly defined cortical astroglia subpopulation modulates neurons via secretion of Norrin. Nature neuroscience 2019 (PMID 30936556) | High-throughput sequencing of the transcriptome and chromatin accessibility in the same cell. Nature biotechnology 2019 (PMID 31611697) | Decoding the Transcriptional Response to Ischemic Stroke in Young and Aged Mouse Brain. Cell reports 2020 (PMID 32553170)
Tissue: Cortex
Condition: normal

Marker genes (15):
- Apbb1ip (amyloid beta precursor protein binding family B member 1 interacting protein): experiment (PMID 31611697)
- Bcl3 (B cell leukemia/lymphoma 3): experiment (PMID 32553170)
- C3ar1 (complement component 3a receptor 1): experiment (PMID 32553170)
- C4b (complement C4B): experiment (PMID 32553170)
- Ccl3 (C-C motif chemokine ligand 3): experiment (PMID 32553170)
- Ccl4 (C-C motif chemokine ligand 4): experiment (PMID 32553170)
- Ccl8 (C-C motif chemokine ligand 8): experiment (PMID 32553170)
- Clec7a (C-type lectin domain family 7, member a): experiment (PMID 32553170)
- Cst7 (cystatin F (leukocystatin)): experiment (PMID 32553170)
- Cybb (cytochrome b-245, beta polypeptide): experiment (PMID 32553170)
- Iba1 (induction of brown adipocytes 1): experiment (PMID 30936556)
- Lgals3 (lectin, galactose binding, soluble 3): experiment (PMID 32553170)
- Mmp12 (matrix metallopeptidase 12): experiment (PMID 32553170)
- Spp1 (secreted phosphoprotein 1): experiment (PMID 32553170)
- Tnfaip2 (tumor necrosis factor, alpha-induced protein 2): experiment (PMID 32553170)
